# hsa-miR-4690-3p

Organism: Homo sapiens
Source: Harmonizome dataset TargetScan Predicted Nonconserved microRNA Targets
Set type: microRNA
Association: target gene-microRNA associations predicted using nonconserved miRNA seed sequences
Measurement: association by computational motif search

Genes (567):
ATG101, GPRASP3, STX7, ADORA3, CLP1, ZBTB37, BTN3A1, CHRFAM7A, HABP4, PLEKHA3, HNRNPAB, CC2D2B, ANGPT4, ETV7, SNX11, TEK, CCDC150, PAFAH1B2, NOAZFP, GLCE, CHRNA7, MRPS10, WFDC2, ZNF540, TPM1,
COBLL1, EMC9, MSRB2, GINS2, MMD, TBCK, COX15, ETV3L, TFAP2C, CYP27C1, CPT1A, CRADD, BTN3A2, WHAMM, LYSMD1, FAM217B, RPL7L1, TRAPPC10, VTI1A, DIO2, NEUROD6, POFUT2, RPP30, LCE2A, CD84,
MYOM2, TNNI3K, CC2D1B, CD300LF, FKBP9, POMT2, RIMS3, WFDC9, MED28, TRIM25, ZNF384, MEIS2, AGPAT4, CFL1, FPGT-TNNI3K, FERRY3, VAMP3, NEBL, ZNF462, RNF169, PHGDH, FGF9, ECPAS, FXYD6-FXYD2, DTX3,
LOC100130357, WDR44, LTO1, MRPS18B, CBX2, CYSLTR2, SCN7A, STXBP4, CLCNKB, FXYD2, FIGN, MASP2, MBOAT1, RPL22, LYNX1, DCAF4L2, RAPGEF6, CNNM3, GABBR1, CLCNKA, FZD8, PDE11A, SMPD4, GOLGB1, RAB7A,
NXN, VWA8, VTI1B, TOR1AIP1, CDK18, KCND1, SLC25A29, TSPAN6, NEU3, KDM4C, ADCK5, EPPIN-WFDC6, DISC1, PDZK1IP1, RPAP1, MED22, WDTC1, FGD2, CBFA2T2, IFNGR2, BAP1, KLLN, GM2A, ATP1A4, ATP7B,
AHCYL2, TMUB1, KCNQ2, FAM219B, STX17, ZNF497, KLK5, DDX23, MRTFA, PAXBP1, ANK1, TGIF2, MPV17L2, GTF3C4, ABCC1, PHAF1, PARVA, SPICE1, C9orf72, ZC3H6, CDHR3, CCDC88B, TTBK2, SEPTIN5, DTNBP1,
PLXDC1, KIFC2, SRGAP1, MYDGF, SMO, VPS13B, FAM20C, RCBTB2, MRTO4, RIPK1, PRMT2IP, ACTN4, CCN5, RBBP8NL, TREML2, PARS2, ARAP1, MAK16, TNFRSF1B, MDN1, TRAF6, MIB1, FAM110C, PFKFB4, PRY,
DKK3, AADACL3, RXFP2, MECOM, PRY2, SOX13, HMGA2, ZDHHC14, C11orf21, SSTR3, FAM153A, MAD2L2, DNMT3A, GATAD2B, ANKRD26, TCF7, KRTAP5-2, LRRTM2, PARD6G, MTA2, COA5, ATF7, HMGB1, GPD1L, GLUD1,
CCDC169, PRDM15, C11orf52, TCF3, DCP1A, HMGA1, ZNF48, SDK1, GDPD1, CDHR4, KRTAP5-11, P2RX6, NRIP2, P3H4, GAMT, ULBP1, SORCS2, FOXK2, SLC45A3, HSDL2, TTI1, UBAC2, NAA30, ARHGAP21, MEOX1,
MYO3B, ADGRF2P, NKX3-2, FKBP15, ACSS1, STUB1, INAVA, SLC25A46, JAK3, GFOD1, WDR4, MTHFSD, PODN, RIMS4, RAMP3, FATE1, CCR4, ADAMTSL3, GJC1, TRMO, KRABD5, NKAIN1, CFAP91, CDIP1, ARSD,
PTPN22, XKRX, CFAP65, SLC18B1, FRY, CCDC142, PLPP2, IGFN1, MBNL1, GRAP2, GAL3ST3, WSCD2, ZNF619, IRF5, MAP3K7CL, TMEM26, PPP5C, NOM1, ZNF446, ZNF502, IGDCC3, WDR45B, GPAM, ZNF697, JADE1,
SPEF2, LARP4, ERO1A, ANAPC7, LDAH, FAM153CP, MOXD1, FCGR1A, ARHGEF17, QRICH1, FLYWCH1, NUTM2G, ABCD4, POMT1, CNP, SELPLG, PAX5, STAC2, KICS2, DFFB, FAM222B, SELENON, ALG13, OVOL1, STRBP,
CNTNAP2, INPP5A, RETSAT, PNMA2, MSC, CASP3, ECE2, GRSF1, CD44, STPG4, CDK9, RET, IFNLR1, RAB11A, PTPRA, GRAP, ATG9B, ZNF746, KDELR1, SIRT3, SNTB1, TEDC1, DENND3, SEMA5B, BLZF1,
MPPE1, TAMALIN, NICN1, FSTL5, ADGRD1, MYO19, UBE2D4, GAGE1, SLC13A2, C19orf44, ZFTRAF1, UBXN10, ADCY9, KCNA5, PRKACG, CXCR5, MXI1, CACNB4, SPRN, NUTM2D, ELP1, CAPZA2, HEPHL1, MMP3, AFG3L2,
CDCA5, BDH2, GOLGA2, NKAPD1, RBM10, RGS4, SGMS1, GFRA1, MEGF8, CCDC40, MAGI2, TRIM29, YAF2, MPEG1, DDX5, RCBTB1, EVC, MISO1, PDIA6, ZC2HC1C, SYNPO2L, ASCC3, AGPAT2, TSKU, MYO1D,
SUPT3H, ULK1, SFXN1, TLR4, ZC3H7A, SRP9, MTHFR, FOXI2, TGFBR2, WDR55, RPL13, IKBKG, STEAP3, MCMBP, RHOBTB3, H6PD, GTSE1, CAPN3, RIPOR2, HDAC3, SWT1, CTCFL, ELF3, CHRNA3, MGRN1,
HCAR2, DLST, LIMS4, ATAD2B, NSUN5, SNX20, LINC02902, SH3BP5, ARFGAP1, IL16, CALCA, CXCL12, HLTF, ZNHIT6, CDON, LIMS3, GALNT15, PRMT5, NXPH4, IFT70A, THAP5, TXK, BCL11B, YPEL5, CDC42SE1,
THEM6, SLITRK4, LCN10, XTBD1, KATNIP, CD164L2, ACOT13, C17orf58, SV2A, JPH2, CSRNP1, PAX8, PCDHGB3, UBE2Q2, APTX, PCDHGC3, PAMR1, PCDHGA11, PCDHGA12, PCDHGA8, PCDHGA5, PCDHGA7, PPM1F, ATF7IP2, PCDHGA6,
TTLL2, ATP8B1, PCDHGA1, PCDHGA9, PCDHGA3, B3GNT6, NFKBIB, PCDHGA2, ARID1B, PCDHGA4, CLIC6, PCDHGB7, PCDHGB6, PCDHGB5, PCDHGB4, ATP6V1G1, SAP18, NSMAF, PTH2R, DNAI4, FGD5, SLC27A5, ADCYAP1R1, DELEC1, MEGF6,
SLC6A2, PCDHGB1, PCDHGB2, CAST, PPP1R3D, IRAK3, NDUFB11, STMN3, TGM2, ZBTB11, POTEM, TIPE1, PCDHGC4, PCDHGA10, SPSB3, PCDHGC5, MAP2, ADSS2, EPOP, CCR9, STPG3, INKA2, OBSCN, CLEC17A, MAST3,
GPR61, EIF2D, LETMD1, RNF19A, HLX, TESMIN, NGFR, ABCC4, LSS, TMF1, IHO1, DNAJC24, FLOT1, RPS19BP1, P4HA1, RAB43, KIF6, ANKRD66, TBC1D13, FCRL5, TRIM58, LINC02872, ISY1-RAB43, RNF24, WDR3,
NCBP3, VAT1, ABI3, ELP5, ADIPOR2, BRF1, KANSL3, POFUT3, FKBP10, SLC39A11, PLEKHM3, USP8, COQ9, TSNAX, DCUN1D1, RECQL, POMGNT1, SETD5, KLHL25, CD300LG, NIT1, RABGAP1, MAP1LC3C, SERTAD1, CCR6,
HOXC9, TMEM161B, DDX17, PGLYRP4, IMMP2L, TTC19, HRH4, GRIK3, C20orf203, DHX58, AZI2, PKM, TRIM22, YWHAB, CSRP1, LRRC15, EFCAB5

Link: http://www.targetscan.org/cgi-bin/targetscan/vert_70/targetscan.cgi?mirg=hsa-miR-4690-3p
